ZXDA (zinc finger X-linked duplicated A)
Homo sapiens, ChEA3 tissue library, prostate

Content: genes co-expressed with the factor in samples of this tissue

Co-expressed genes (300):
ZXDB MID2 PABIR1 TP53RK SOWAHB PEX12 ASB7 MPZL3 FAAH2 TRMO BPNT2 PPP4R4 ZBTB5 FHIP1A JADE3 LNX2 ZBTB21 KLHL11 ZNF582 KLHL9 UBQLN2 CRB3 RAB11FIP1 CMAS SPIN4
CAAP1 RAB9A DHX32 THRB ZBTB34 CDC37L1 STX3 TM2D2 RIOK3 NUP50 JPH1 MED13 ZBTB6 ZBTB33 MTM1 SPIN3 CNST SP6 CCNT1 RAP2B TRIM23 FRS2 CXCL16 HIVEP2 UBE2G1
SELENOI TDRP SEC24A RP2 SAYSD1 VAMP7 ZFP28 MTMR1 MYO5B PET117 ZNF24 ABHD17B C21orf91 OVOL2 NUP58 MBP CRNKL1 VPS37A PLPP6 UBL3 CRY1 NXT2 NECAP1 ERLIN2 SEC23B
GNA13 DGKE OSER1 ZNF800 ATP7A WDR44 SRFBP1 G3BP2 AC006116.27 MIER3 FAM199X GALNT5 ZNF134 ZDHHC9 PNPLA8 TMPPE RMND5A COQ10B OCLN DLG3 SMCO2 USP38 HOMER1 SPIN2B CDKN2AIP
EPB41L4B MAST4 CDK8 CEACAM1 ZNF468 UBFD1 GPRIN2 ARFIP1 SYF2P2 NFYA FHIP2A NR1D1 BSPRY RANBP6 GCH1 TBK1 MAP7 KCNK1 PPP6C PRELID3B CTC-432M15.3 KLHL28 ALG2 TNFRSF21 RP11-835E18.4
PGM2 IKZF5 UFL1 RGS9BP MAP2K4 ZKSCAN2 LAMP2 MED26 BEX2 AMZ2P1 ADNP2 ARK2N DYNLT3 MAPK1 SEC24B IGLV5-52 PDK3 ASCC3 RCHY1 MAFB RNF111 OVOL1 ZNF41 EAF1 GOLGA7
IPPK EGR4 GID8 GK SESTD1 RTL6 PPTC7 RP11-214K3.5 TIGD7 UQCC4 ARFGEF2 PANK3 SLC41A2 SPTY2D1 C3orf52 GTF2A1 WASF3 ZNF597 UBQLN1 ELF1 TMEM9B DNAJA1 ZNF165 RRN3 GSK3B
ZNF805 ARCN1 SGPP2 PSMD10 RNF38 LIPM CTD-2583A14.10 BLTP3B BIRC3 RBM18 GAREM1 CLCN3 POLR3F RMC1 SYNJ1 ITGB8 ZNF92 CCDC117 RAET1L POLR1D EDN1 MOAP1 RPL7P25 PRPS1P2 COPB1
TAF9B ITGAV PPP1R10 WASL KBTBD7 BBS10 TMEM45B RP11-640B6.1 ARHGAP42 MFAP3 ABI1 RNF113A NKRF HNRNPH2 ZNF148 ATG4A FBXW11 RP11-314N13.10 C19orf73 ARMCX5 PJA1 LIN7C ITGA2 ZNF132 FYTTD1
GCLM BAG4 FBXO30 SNX25 PRR14L PMAIP1 TRIQK CDS1 FDX1 SIRT1 SUCLA2 KRT23 ABHD3 ZBED4 KDM6A CASP3 FNIP1 POLR2M MAP3K1 FECH CAPRIN1 FBXO3 LYSET USP9X DSG2
UBXN2B FOXO3 NEURL3 ALOXE3 OSBP CHMP5 MAOA DCAF12 KLHL15 MMUT ZBTB26 RAB39B PTER CEACAM6 RNF6 TJP1 MAPK6 ZNF217 TNKS2 CREBL2 AL022067.1 PARP4 RC3H2 ERMP1 RP11-598P20.3
ADAM9 TALDO1 OR2B2 GTF2A2 KRTAP3-1 NFKB1 SIX4 GLTPD2 ACTR8 CDH1 EGLN3 HIVEP1 MEX3C HDHD2 CNOT8 HTR2C DIP2B ST13 LEMD3 BMP2 GATA6 PITRM1 TIGD2 HACD2 TSG101
